# NFYB (nuclear transcription factor Y subunit beta)

Organism: Homo sapiens
Source: RegNetwork

Targets (722):
COL6A1, AP2A1, MRPL49, NUP37, GPX4, SLC25A42, HOMEZ, ANKRD37, PEAK1, MYH10, ZIM2, SLC1A5, SIN3A, EIF5A, NFYC, SND1, MRE11, SON, CCHCR1, DCLRE1C, SETD5, ROCK1P1, ENO1, ZNF675, ZNF714,
RHEB, KPNA2, TMEM200B, TP53, ARID4A, DCUN1D4, ZNF273, ZNF695, CNEP1R1, HSPA1L, GATAD2A, CHAF1A, SOX18, HAS2-AS1, AGFG2, MIR301B, MIR22HG, PPP1R17, ZNF775, SERTAD1, CATSPERZ, CANX, DPYSL2, DPEP1, TLE3,
ATP5IF1, GBX1, ZNF718, ELMO1, CDC23, ABCB1, ADM, NINJ2, ZNF555, LMO2, PTPN4, DOLPP1, MSMO1, SFPQ, VLDLR-AS1, H2AC12, TPTE2P5, SNORD83B, HSPA5, STARD7, ESS2, FBXO5, LRCH4, STK11, HOXA-AS3,
RNF5, ZNF503-AS1, GCDH, CEP152, MIR4666A, ATM, PSMA5, RFX1, DYNLL1, CDCA3, H2BC12, GATAD2B, ORMDL2, CERS6, H3C2, TMEM184C, TCF4, ZBTB20, ASPSCR1, ZMAT4, DDIT3, DCAF15, CACNG7, SKA2, DRC10,
CNBP, AKAP8L, KANSL2, CREB3L3, GFI1B, LOC148709, CD7, TUBB1, HBB, MACO1, PRCP, FBXO24, PPWD1, SLC35F5, RPS6KA5, CCNF, GLO1, GTPBP3, UBE2T, RIMS1, THUMPD3-AS1, EIF2AK3, KLF10, TOP2A, KHSRP,
MSANTD4, HOXB2, SHC1, PRR11, CRLF1, CCNL2, KLHL4, MIR9-1, ESPL1, NOTUM, NARF, USP21, ZC2HC1C, RHBG, SCFD2, HBP1, ERVK13-1, NFATC4, ARAF, ZNF564, MAF1, ISL2, C1QBP, IARS1, ATP5MC2,
GOLPH3L, ANKHD1, SIRT2, RPUSD2, RNF17, KCTD9, MCCC1, CCDC102A, LOC391322, MIR130B, ID1, PSMA3-AS1, GNAZ, BLK, YIF1A, YJU2, TTBK2, CCL14, TMEM97, HSP90B1, RAB11B, TMEM60, FGF4, CNOT3, ZSWIM4,
LENG1, FARP2, KAT6B, TDRKH, USF3, BACE1-AS, NIPAL3, CDC45, ASS1, TYSND1, NAGA, PROSER3, GLYR1, EBI3, CREB3L4, ZBTB35, WDR62, ARMC6, SCAND3, ZNF519, EDN3, MPZL1, BAZ2B, KLF11, PTCH1,
BAHCC1, TCF19, TAF8, TANGO2, CHCHD6, H2AX, MPV17L2, TP73, DCAF7, ANK3, CKAP5, CAB39L, MIR301A, KIF14, HCP5, MAGEA9, SNAI3-AS1, PA2G4, PANK2, SACK1D, SS18L2, SERPIND1, SPTLC2, ZNF430, MON1B,
ASPM, TENM3-AS1, FDPS, SPRYD3, CA5A, MAPKAPK3, ANKHD1-EIF4EBP3, RBM27, KBTBD8, CCDC149, HLA-DQB1, KDM4A, HNRNPA1P10, SP2, WDCP, FGFR3, SDF2L1, HIGD1A, MSH2, MRPL4, KCNA1, CPN2, GPR179, OSBP, AURKA,
ACTB, PROM2, ZNF92, SARNP, NR2F1, CYB5B, MIR4723, SULT2A1, PMF1, CFAP184, ZNF689, TUBB4B, PIK3R1, YPEL1, ERBB3, GTF3C5, CACNB4, ALDH6A1, HDGFL2, ELOVL5, ZNF101, HNRNPUL2, TMEM94, HNRNPUL2-BSCL2, ADHFE1,
OGG1, PPP1R13L, PACSIN2, GART, AP4M1, TERB2, LMAN2, ANAPC5, SUDS3, QSOX1, RBM15, FUT8-AS1, UGP2, CAND1, CHD8, FTCD, LINC00654, ZBTB5, PMS2P4, ZNF143, KMT5C, DCTN3, BLOC1S3, EMC6, TRAF2,
ARHGAP22, CIITA, SOX3, LDB1, SLC26A9, MTMR12, AKR1E2, PLN, PILRB, WIZ, TWIST2, VBP1, COPZ1, CENPF, PDGFRB, ETFB, TPCN1, EHBP1, SORT1, MIR4714, KRT83, FDFT1, TECR, DRAP1, DNAAF3,
FUT6, MIR4258, PCNT, AGPAT1, MIR4508, CHP1, KLHL13, SLC39A1, SPAG9, ZWINT, CNTN2, STIP1, G3BP1, NUP214, RBM14-RBM4, MIR658, NUS1, CEP164, TIAM1, TCERG1, CBX5, RBMX, FABP1, MRGPRF, THAP8,
RAB4B, MIR639, HSPA1A, ZNF107, ZNF8, HIBADH, HLA-DRA, H2BC4, BPGM, AKAP8, PHF5A, SLC7A8, PMS2, E2F3, NIF3L1, LPIN1, DKK2, FAM117A, SOCS5, NPHP4, TTN, PCSK6, HMGA2, TTK, MIS12,
PIK3C2A, MIR4466, MIR3651, ZNF138, RMI2, CARMIL1, HLF, MIR548AO, H2AC4, SIAH3, MCM5, SYNPR, H3C12, PRDM10, SHH, ANKRD54, OS9, HNRNPA1, NIFK-AS1, BHLHE23, ALKBH7, ERV3-1, MYT1, GGH, ZNF253,
GCAT, KIF1B, PHTF2, M6PR, PEG10, BNIP5, YBX1, ACOT8, LINC00938, MLH1, ZNF280A, NPTX2, UBXN11, HNRNPC, ZNF823, NUCB2, PXMP4, SHARPIN, DLX2, LOC100507373, HOXB7, ZBTB3, H2AC11, LRRC74B, MMD,
SFXN3, RECQL, C21orf58, MSH6, MTFR2, ERG28, CNPY3, HNRNPL, ADCY6, CENPK, PSMB3, TNRC6B, PDP2, ARVCF, ARHGAP21, HERC2, SPSB3, RNF5P1, PPP2R5C, EIF4A1, PHF6, AARS1, HNRNPUL1, HMCN1, RRM2,
FAAP24, ATG2A, LRRC4C, GGCT, BTG1, ZNF431, TXNDC5, CRMP1, PRMT1, PGP, GSK3B, ING1, OSBPL9, TPH1, PDZD7, KAT2A, LOC100133315, ARX, IER5L, CEP89, CREB3L2, EDEM3, ERRFI1, HSPA1B, GINS4,
LITATS1, SHKBP1, NDUFAF8, MAT1A, ANP32A, FRYL, CECR2, MXD1, GPR108, PLEKHH2, LAMA4, ING3, DNM2, TMEM183A, ZNF267, NUBP2, APOC1, CCNB1, TMEM161A, EMSY, ASGR1, PPP6R3, CKS1B, PRPF40A, DELE1,
MID1IP1, PRKACA, CXCL9, SLC39A5, EHF, ACTL6B, FHOD1, BAHD1, PPP1R10, H3-3B, ROGDI, PSMD4, TYK2, EPM2AIP1, AMPD3, ZNF691, PEG3, KCNJ2-AS1, DGCR8, PHTF1, RND1, BRCA1, STRIP2, BARHL1, P4HB,
SIX4, HEY1, TAF4B, MIIP, HMGCS1, MEG8, CENPA, HAPSTR1, FXR2, TESK2, HLTF, HMGB2, HNRNPAB, RPSA2, LIPC, MVD, APOC2, HYCC1, MUC6, IRF1, ZNF43, PCLAF, ABR, LOC441666, WDR45,
MYEOV, TMEM45B, NFKBIB, SNORA84, RSRC2, ENSA, FNBP4, SPATC1L, WASF2, KCNQ1OT1, ABCB8, ARRDC4, CEBPZ, BAZ1B, GRHL3, GBF1, TBP, RPS15A, PER1, MIR4540, TMTC4, ZSWIM3, HMGB3, H2AZ2, AK2,
MTMR4, TTC9C, DUSP10, BST2, CRYZL1, DNAJC22, STMN4, ANP32E, BCAS3, CEP131, KATNB1, GLRX5, WDR81, PGD, PIF1, UBE2F, LIX1, ZNF687, ZNF595, PAK4, EIF4G2, LMOD1, NUDT2, EFNA5, SYT13,
UVRAG, HOXA2, GOT1, ZMYM2, HSCB, COQ8A, FYN, NFYA, GHITM, TMEM45A, DCAF11, NFE2L1, P2RY8, PNPO, STAG3L4, DLK1, UBE2F-SCLY, THAP9-AS1, SNHG10, MRPL28, ITGA4, PDK4, H2BC26, PTPDC1, IGSF9B,
CDKN3, ZNF556, MYC, DDA1, CAMTA1, EP300, ZNF526, CRELD1, RBM4, SERF2, YBX3, CDKN1B, ACAP2, CALU, HMG20B, CNOT1, PPIA, SMAD2, SNORD94, MIR9-2, PPM1B, PDE6D, ELAVL2, NUMB, SWSAP1,
RNF6, GOLT1B, ETV4, ARHGAP19, KIF24, MSH5, NDUFB11, MIR3143, MRPL18, TMEM183BP, UBALD2, AKTIP, ELF1, RIPOR3, SPC25, ZMYND10, H2BC11, WNT16, RBM14, LIN52, RAB3A, DNAI3, CCND2, SUGT1P3, HEPACAM,
MAB21L2, SP1, KPNB1, CAT, TMEM160, ERAP1, CHAC1, LINC01619, TEPSIN, TMED6, PLCXD2, TBR1, IL1RAPL1, NUDT16, DROSHA, FANCF, SP5, POU3F3, UNG, CASP2, TAF1C, CRKL, TEDC1, MRPL20-AS1, ANKRD39,
FOS, ENPP3, SGPL1, C5orf22, RMST, BNC2, DDX39A, FAS, MIR1224, EXOC4, MYH9, TXNIP, AIMP2, KDM4B, ZNF77, PARS2, MAP3K14, FLAD1, NR5A1, LCLAT1, APOE, MRPL35
